Organism: Schizosaccharomyces pombe
Source: PomBase single-locus phenotype annotations

Genes whose perturbation gives this phenotype (1):
- bqt4 (integral nuclear inner membrane protein Bqt4): bqt4delta (deletion, microscopy) PMID:19948484

Phenotype: abolished protein localization to telomere during meiotic cell cycle
A cell phenotype in which the localization of a protein to the telomere of a chromosome does not occur during the meiotic cell cycle.
Identifier: FYPO:0004889
Synonyms: abolished protein localisation to chromosome, telomeric region, during meiotic cell cycle; abolished protein localisation to telomere during meiotic cell cycle; abolished protein localization to chromosome, telomeric region, during meiotic cell cycle; protein localization to telomere abolished during meiotic cell cycle
Parent terms: is a abnormal protein localization to telomere
